Gene set: glycoprotein binding
Species: Homo sapiens
Database: Harmonizome dataset GO Molecular Function Annotations 2015
Description: Interacting selectively and non-covalently with a glycoprotein, a protein that contains covalently bound glycose (monosaccharide) residues. These also include proteoglycans. (Gene Ontology, GO_0001948)
Link: http://amigo.geneontology.org/amigo/term/GO:0001948
Set type: molecular function

Genes (81):
CTSB, APOH, FYN, CSNK1G2, GPC6, SDC1, OS9, SELP, NID1, LCK, VCL, ITGAM, VIM, FLNA, VWF, GPC3, EGFR, SLIT2, FST, SHH, GPC4, ITGB1, CTSS, ACE2, LDLR,
LACRT, THBS1, CANX, COL5A3, DAG1, VLDLR, F7, HPSE2, FBXO6, CALR, COMP, IDE, SERPINA1, TGFA, GPC5, FBXO17, RASA1, LRRK2, ADA2, HRG, FCN2, DNAJC5, HSPA5, ERLEC1, PIP,
CDH1, FBXO2, ITGB2, SEMA5A, STX1A, LRRTM4, TGFB1, CFH, GPC2, ITGA3, SDCBP, AGR2, AGRN, SLIT1, MAP2, CD4, IGF2R, COL5A1, DMD, CNTN2, CNTN1, GPC1, FOXRED2, AGR3, LGALS1,
CTSL, CTSK, CSNK1D, FBXO27, LMAN2, AZGP1
